embryonic thoracic segment
Drosophila melanogaster, FlyBase phenotype annotations (phenotypic class, or the anatomical structure affected)

Any thoracic segment of the embryo.

Identifier: FBbt:00000167
Parent terms: is a thoracic segment; is a embryonic segment; part of embryonic thorax
Child terms with annotated genes: embryonic prothoracic segment (15); embryonic mesothoracic segment (19); embryonic metathoracic segment (19); embryonic thoracic ventral sensory organ precursor cluster group (1); dorsal thoracic disc primordium (1); ventral thoracic disc primordium (3)

Genes whose perturbation gives this phenotype (10):
- bcd (bicoid): bcd<unspecified>; bcd<6> PMID:12154120
- tor (torso): tor<11D> (heat sensitive) PMID:2554148; tor<11D> (maternal effect, heat sensitive) PMID:2492966; tor<11D> (gap, heat sensitive) PMID:2554148
- pho (pleiohomeotic): pho<cv> (maternal effect) PMID:10850656
- lwr (lesswright): lwr<02858> PMID:9822580; lwr<107> PMID:9822580; lwr<118> PMID:9822580
- Asx (Additional sex combs): Asx<unspecified> PMID:10850656
- dome (domeless): dome<G0217> (germline clone) PMID:11696329; dome<G0441> (rescuable maternal effect) PMID:11825879
- Pc (Polycomb): Pc<3> PMID:10850656
- Sce (Sex combs extra): Sce<1> PMID:12963114; Sce<33M2> PMID:12963114
- hb (hunchback): hb<unspecified>
- nanos (nanos): nanos<αTub84B.UTR.Tag:HA> PMID:10882131; nanos<αTub84B.UTR.Tag:HA> (maternal effect) PMID:10581288

Further genes annotated to more specific terms (24):
- Abd-B::Dfd
- gcm (glial cells missing)
- Egfr (Epidermal growth factor receptor)
- Dfd (Deformed)
- Pten (Phosphatase and tensin homolog)
- hth (homothorax)
- exd (extradenticle)
- Ubx (Ultrabithorax)
- Stat92E (Signal-transducer and activator of transcription protein at 92E)
- kis (kismet)
- esc (extra sexcombs)
- spen (split ends)
- tsh (teashirt)
- upd3 (unpaired 3)
- rho (rhomboid)
- eve (even skipped)
- gt (giant)
- Antp::Ubx
- hh (hedgehog)
- en (engrailed)
- Kr (Kruppel)
- upd1 (unpaired 1)
- Antp (Antennapedia)
- Scr (Sex combs reduced)
